# ATP5B

Organism: Homo sapiens
Source: Enrichr library BioPlex 2017
Set type: proteins that physically interact with the named protein or belong to its complex
Resource: http://bioplex.hms.harvard.edu/

Genes (47):
ACKR3 ALG10B ATP5F1A ATP5F1C ATP5F1D ATP5IF1 ATP5MC3 ATP5MG ATP5PB ATP5PD ATP5PF ATP5PO ATP6V0C ATPAF1 B4GALT3 C3AR1 CCR1 CERS2 CHRM4 CTNNA3 DNAJC28 FPR2 GPAA1 GPR141 GPR21
GPR35 GPRC5B HTR1E HTR2C LHFPL4 MT-ATP8 P2RY12 RELL1 RETREG3 S1PR2 SGCZ SLC19A2 SLC22A12 SLC27A3 SLC35F1 SLC6A5 TACR1 TAS2R41 TMEM120A VIPR1 VIPR2 ZFYVE27
